# RPL4B

Organism: Saccharomyces cerevisiae
Source: Enrichr library PPI Hub Proteins
Set type: proteins that physically interact with the named protein or belong to its complex
Resource: http://amp.pharm.mssm.edu/X2K

Genes (212):
AAC3, ADE3, AFG3, AIR2, ALG12, ALR1, APL2, APL3, APM1, ARB1, ARD1, ARO1, ARX1, ASC1, ASI3, ATP3, BEM1, BET3, BFR1, BOI2, BRF1, BRX1, BUD14, BUD21, CAB5,
CCA1, CCL1, CDC16, CDC24, CDC37, CDC55, CDC60, CDC9, CEG1, CFT1, CGR1, CHD1, CHS6, CIC1, CLF1, COQ2, COX15, CSL4, CTK1, CTR9, CYC3, DBP6, DBP9, DLD1, DNM1,
DPB2, DPB3, DTD1, EDE1, EGD2, ELO3, ERP2, ERP4, ERV29, FPR1, FUN12, FUN19, FUR4, GCD14, GCN1, GCN5, GPT2, HCA4, HHF1, HMO1, HTA2, HTB1, HTB2, IFA38, IMD3,
IST1, JJJ1, KGD1, KGD2, KIN1, KTR3, LAC1, LOC1, LSG1, LSM2, LSM4, LUC7, MAK11, MBA1, MCD1, MDJ1, MED2, MFT1, MIS1, MNN10, MNN11, MNN9, MOT1, MPE1, MRS4,
MSS116, MTR4, MUM2, MYO3, NAB3, NAM7, NAM8, NAM9, NAT1, NCE102, NCL1, NEW1, NHP2, NOC2, NOG1, NOG2, NOP12, NOP13, NOP2, NOP58, NRD1, NSA2, NTE1, NTH1, NUG1,
NUP188, ORC1, ORC6, PAP1, PAT1, PCF11, PCT1, PDR15, PFS2, PHO86, PIC2, PIN4, PMP1, POL12, PRM8, PRP28, PRS3, PTA1, PUF6, PUS1, PXL1, RAI1, REF2, RER2, RGD2,
RLI1, RNA14, RPF1, RPF2, RPL18A, RPL23A, RPS19A, RRP5, RRS1, RSA3, RSR1, RTS1, RXT3, SAW1, SBP1, SCP160, SCS2, SEC16, SEC23, SEC31, SEN1, SER3, SET2, SKI2, SKI3,
SLA1, SLC1, SLN1, SMC3, SNA2, SNF6, SNL1, SPB4, SPC2, SPO7, SPT15, SSB2, SSF1, SSF2, SSZ1, SUA7, SVL3, SWA2, SYC1, SYS1, TCB3, THP2, TIF6, TIM44, TOM71,
TPD3, TSC13, TYS1, UBP15, UBP3, URA7, VMA8, VPS30, VTC1, YME2, YNK1, ZUO1
